Organism: Homo sapiens
Source: miEAA, miRTarBase mature

microRNAs (4):
- hsa-let-7b-5p
- hsa-miR-10a-5p
- hsa-miR-30a-5p
- hsa-miR-98-5p

microRNA set: WDR74
